Organism: Mus musculus
Source: Gene Ontology annotations
Aspect: molecular function
Evidence codes: IEA electronic annotation

Genes annotated directly (1):
- Tyms (thymidylate synthase): enables, IEA

Further genes annotated to more specific terms (198):
Alkbh8, Amt, Antkmt, As3mt, Ash1l, Ash2l, Asmt, Atic, Atpsckmt, Bcdin3d, Bhmt, Bhmt2, Bud23, Cad, Camkmt, Carm1, Carnmt1, Cmtr1, Cmtr2, Comt, Comtd1, Coq3, Coq5, Dcph1, Dimt1,
Dnmt1, Dnmt3a, Dnmt3b, Dnmt3c, Dot1l, Dph5, Eef1akmt1, Eef1akmt2, Eef1akmt3, Eef1akmt4, Eef2kmt, Ehmt1, Ehmt2, Emg1, Etfbkmt, Ezh1, Ezh2, Fam98a, Fam98b, Fbl, Fbll1, Fbxo11, Fdxacb1, Ftcd, Ftsj1,
Ftsj3, Gamt, Gart, Gatm, Gcsh, Gnmt, Hemk1, Hemk2, Henmt1, Hnmt, Hpd, Icmt, Inmt, Jarid2, Kdm6b, Kmt2a, Kmt2b, Kmt2c, Kmt2d, Kmt2e, Kmt5a, Kmt5b, Kmt5c, Lcmt1, Lcmt2,
Mecom, Mepce, Mettl1, Mettl13, Mettl14, Mettl15, Mettl16, Mettl17, Mettl18, Mettl2, Mettl21a, Mettl21c, Mettl21e, Mettl22, Mettl23, Mettl3, Mettl4, Mettl5, Mettl6, Mettl8, Mettl9, Mgmt, Mrm1, Mrm2, Mrm3,
Mtfmt, Mtr, Ndufaf5, Ndufaf7, Nnmt, Nop2, Nsd1, Nsd2, Nsd3, Nsun2, Nsun3, Nsun4, Nsun5, Nsun6, Nsun7, Ntmt1, Ntmt2, Otc, Pcif1, Pcmt1, Pcmtd1, Pcmtd2, Pemt, Pnmt, Prdm13,
Prdm16, Prdm2, Prdm6, Prdm8, Prdm9, Prmt1, Prmt2, Prmt3, Prmt5, Prmt6, Prmt7, Prmt8, Prmt9, Rnmt, Rrp8, Samtor, Setbp1, Setd1a, Setd1b, Setd2, Setd3, Setd4, Setd5, Setd6, Setd7,
Setdb1, Setdb2, Setmar, Shmt1, Shmt2, Sirt7, Smyd1, Smyd2, Smyd3, Smyd4, Smyd5, Spout1, Suv39h1, Suv39h2, Suz12, Tarbp1, Tfb1m, Tfb2m, Tgs1, Thumpd2, Thumpd3, Tmt1a, Tmt1a3, Tmt1b, Tomt,
Tpmt, Trdmt1, Trmo, Trmt1, Trmt10a, Trmt10b, Trmt10c, Trmt11, Trmt112, Trmt13, Trmt1l, Trmt2a, Trmt2b, Trmt44, Trmt5, Trmt61a, Trmt9b, Trp53bp1, Tyw2, Tyw3, Vcpkmt, Wdr5, Zcchc4

GO term: transferase activity, transferring one-carbon groups
Catalysis of the transfer of a one-carbon group from one compound (donor) to another (acceptor).
Identifier: GO:0016741
Parent terms: is a transferase activity
Child terms with annotated genes: methyltransferase activity (188); amidinotransferase activity (1); hydroxymethyl-, formyl- and related transferase activity (8); carboxyl- or carbamoyltransferase activity (2)
